Kinase: CDK11B (cyclin dependent kinase 11B)
Species: Homo sapiens
Database: KEA3, GTEx.coexp library
Content: genes co-expressed with the kinase across GTEx samples

Co-expressed genes (300):
NRDC, RAI1-AS1, ATG9A, DPP9, CHRNB1, PRKAR2A, FLII, PSMD2, TRIM63, TLK2, ZNF592, PSMC1, RAPGEF1, RNF31, TMEM233, SMIM2-IT1, CDC34, TRIM39, EMC3, FAM222B, PCNT, SNORA31B, SRRD, ZNF672, EXOC3,
C18orf21, LINC02035, SPRTN, FXR1, TRDN, ALKBH5, KCMF1, WDTC1, EIF3G, CFAP61, WDR74, NFATC1, TRIM72, ASB8, KANSL2, DCAF6, SART1, CDK5RAP1, CLTCL1, FEM1A, PLCD4, GID4, PANK4, PSMD3, MEMO1,
PSMD4, YY1AP1, ZNF865, ANKRD23, RAD23A, IP6K3, ASB16, UFD1, ZNF628, DEDD, SNAP29, EIF2B4, PLAA, CYREN, CHRNA10, MTMR14, POLRMT, PPP3CC, UBAP1, HJV, EPS15L1, TUBA4A, SCYL1, NFKBIB, CLIP1,
AGO2, UBALD2, KLHL30, LINC01996, PHF20, AXIN1, UCP3, CDNF, BUD13, FASTKD4, RRP12, RPUSD4, RELT, PPM1A, OPTN, COA8, IL6R, CUTC, PSME4, HIF1AN, ELL, CTDP1, ARIH2, TMEM11, SGF29,
WHAMM, MAP2K7, RBM15, TRPT1, IK, RNF126, POPDC1-AS1, MKNK2, USP39, CRTC2, APBA3, CDK11A, PSMD11, HSF2, STK40, VPS4A, CEP63, ZNF688, MAFA, EHBP1L1, DNTTIP1, UBXN1, EGLN1, COQ8A, YBX3,
FAM181A-AS1, RASA4B, ZC3H18, TBC1D10B, STAC3, CBLL1, BRPF1, MAFG, TBL3, LENG1, ILRUN, FHL3, KEAP1, GNPAT, DIAPH1, TNNC2, ACTR5, HDAC4, CCDC9, LBX1, USP13, SVIL, GMPR, ZNF143, MAD2L2,
SH2B2, STRIT1, BORCS6, SETD3, SMTNL2, BEST3, UBAC1, UBE2R2, USP38, KPNA1, SPTB, LIX1L-AS1, GPATCH3, NFATC3, KCNJ11, EMC6, ZBTB43, CHMP1B, ASB2, USP19, KATNA1, MIF4GD, RAF1, MYBPC1, TOX4,
DAXX, MAP3K14, TSSC4, ESS2, NOSIP, POPDC3, KLHL40, DNASE1L1, TRIM54, ENO3, GYG1, NSUN5, COPS3, PPP1R27, BIN1, RNF123, GPS2, ZFAND3, NOC4L, OSER1, RP9, HIRIP3, KLHDC4, CAND2, UBOX5,
PROB1, SSH2, TADA2B, TBX1, NUP88, PYGM, MRPL14, CACNG1, CCNK, P2RX6, ILKAP, CTDNEP1, ADSL, DHX16, TAF3, OBSCN, ZBTB17, MYF6, ZC3H10, HSPBAP1, CMYA5, KLHL41, METTL22, MYO18B, KRI1,
MAF1, EIF4EBP3, NGLY1, VPS72, TRIM52-AS1, ATG4D, CTNNBL1, C19orf47, TMOD4, AIMP2, CARM1, RPUSD3, ADRM1, OSBPL11, BAG1, LINGO4, MYOZ1, LSM10, AMPD3, BRD4, ZNF784, MLXIP, FAF1, DCAF15, JMJD6,
ECPAS, TFIP11, DUSP13B, ZNF787, RAPSN, EEPD1, STK11, FAM53C, CNNM3-DT, NOP9, TNNI2, SH2D1B, UTP11, DNPEP, RYR1, UBL7, USP32, C2orf68, DHRS7, HEXIM2, PTOV1-AS1, PSMD13, NR2C2, EPM2A, UIMC1,
EIF4E2, TIMM29, IBA57, EYA4, MAPK12, TTN, CACNG6, CKM, CUL4A, ART3, PRKCQ, SFMBT1, JSRP1, PDLIM3, TFEB, FAM89B, POLR3E, MRLN, MAST2, ABCF1, NPLOC4, GPANK1, MED25, TOM1, PTCD1
